Transcription factor: Crebbp (CREB binding protein) (part 2 of 4)
Species: Mus musculus
Database: TFLink, small- and large-scale evidence

Targets, continued:
Ptrhd1, Ascl2, Syt11, Decr2, Yeats4, Cntln, Pimreg, Arhgef6, Zfp30, Tex11, Mettl25, Aaas, Degs1, Lmbrd1, Ftsj3, Nbeal2, Rreb1, Thrap3, Tmem39a, Ubtd1, Slc30a4, Hmg20a, Akt1, Stx8, Rspry1,
Dzank1, Top3b, Mrpl11, Sec23a, Kcnk13, Taf4, Pgrmc2, Qrich2, Rtn4rl2, Baz2b, Tbc1d1, Ndufaf1, Mlec, Cdkl5, Lrpap1, Armh1, Efna3, Fbxl13, Taldo1, Atp6v1d, Cxcl17, Fam241b, Arx, Dtx1, Btn1a1,
Gnpnat1, Calm3, 2610021A01Rik, Fbxl12, Zswim1, Nhlrc1, Itprid2, Tmem63a, Zfp458, Kcnab2, Rtraf, Togaram1, Golga3, Mrpl41, Acsl4, Hes3, Rpl34, Saal1, Efnb2, Qtrt1, Gpr155, Trabd, Rac1, Plxnd1, Tulp3,
Hmgcs1, Dse, Tram1, Nod2, Dnmt3a, Zfp267, Msto1, Rfc3, Cables1, Fkbp5, Slc25a24, 4930518I15Rik, Fzd6, Chchd2, Nudt16, Arhgef12, Ubxn10, Cep83, Npat, Anp32e, Paox, Gdpgp1, Myo1b, Arhgef4, Smyd3,
Phykpl, Aldoc, Lig1, Adsl, Vps4b, Msh4, Heatr1, Errfi1, Ep400, Cxcr5, Slc43a1, Phkg1, Camk2n2, Suds3, Hnrnpab, Hnrnpa1, Mtnd3, Afdn, Inpp5a, Lgalsl, Cxcl12, Rbm12, Irx3, Parp2, Ccny,
Nmu, Dlgap3, Cfap20dc, Mnat1, Ogdh, Kcnk10, Zfp959, Phpt1, Gpc6, Gm9922, Alg5, Sh3pxd2b, Sumo3, B2m, Apbb1, Art1, Pdpk1, Cmklr2, Tmem219, Trpv1, Atrip, Pgs1, Hs3st1, Pigh, Rab8a,
Ubfd1, Lsm1, Apeh, Or5h19, Eif2b4, Ints11, Ift80, Wdr35, Opa1, Usp48, Ppp1r10, Arhgef15, Prkca, Ube3b, Cds2, Gm14401, Atp6v1a, Vcp, Aldh4a1, Mms19, Cyp17a1, Gnptg, Gars1, Scx, Wee1,
Klhl5, Sgsh, Plpp6, Hspbp1, Maml1, Mtmr6, Ywhaz, Arhgap12, Ap2s1, Rcl1, Slc25a39, Pipox, Tmem183a, Tubgcp3, Star, Stx18, Trmt13, Cd47, Fkbp1a, Pigl, Tagln3, Ddb2, Atp6ap2, Cops9, Rarg,
Lrrk2, Fblim1, 9130213A22Rik, Akr1b10, Ap3s1, Trpm2, Chd1l, Ing3, Slc26a11, Id4, Gtf3c1, Cmss1, Kdm1a, Adamts12, Rassf5, Rock1, Wdr7, Vasp, Rab3gap1, Arih2, Rheb, Khdc4, Palm3, Snrnp27, Acot9,
Flna, Cabp1, Dnajc21, Ets1, Man2a2, Myl12a, E4f1, Ndufc2, Trim35, Gfpt1, Map3k12, Oma1, Sec61a1, Micos13, Tssc4, Pde4c, Nupr1, Prag1, Tmem223, Sin3a, Fam110a, Gfap, Pias3, Tmem42, Cant1,
Fa2h, Gm21974, AU015836, Cd109, Bclaf1, Mtg1, Zfp943, Vps45, Zfp719, Ap3m1, Stard5, Kbtbd6, Plekha2, Dynlt4, Pcsk7, Rps19, Adamts17, Zfp82, Ckmt1, Dpagt1, Rasa4, Vwa1, Gm6658, Smg5, Tmem144,
Fam50b, Saxo5, Naa15, Fgd3, Tnfsfm13, Map3k2, Pum1, Zfp113, Syncrip, Kank2, Zfp109, Rps25, Zfp709, Hikeshi, Scamp5, Otud6b, Sertad3, L3mbtl2, Rfxank, Cope, Nup107, Nfkb1, Slc25a4, Xpnpep1, Tmem74b,
Gck, Fes, Stpg2, Polr3e, Cldn34a, Dlg3, Arvcf, Ifit1bl2, Mars2, Mysm1, Hsd11b1, Cyp39a1, Kif18b, Smim19, Mettl17, Poc1a, Fbxw11, Man2b2, Lrtm1, Fam89a, Bhlhe40, Mrc2, Uggt1, Slc25a20, Emp1,
Hnrnpa3, Dnpep, Tut4, Tmem278, Rgs7, Cox11, Tap1, Col12a1, Api5, Aldh1b1, Hps4, Rfc1, Sh3bgrl2, Anapc7, Acad8, Ddx42, Xtbd1, Zdhhc18, Jpt2, Zfp961, Asap1, Oxsm, Atp6v0e, Lsm6, Ferry3,
Tst, Mrpl52, Tspan33, Cdkal1, Itga1, Rrbp1, Wls, Senp2, Osr2, Il20rb, Taar1, Osgepl1, Vamp8, Oaz2, Ccsap, Tmem217b, B3gnt6, Fignl1, Pet117, Kcnj2, Idnk, Tpp1, Gmppa, Spc24, Ccdc62,
Sphk1, Rcor1, Cpeb1, Pkn3, Podn, Spin4, Fbxo28, Slc17a9, Gdpd5, Cwc22, Smc2, Rpl15, Sgcd, Uqcc2, Gckr, Smim29, Cct5, Whrn, Cdh6, Rnf167, Lyrm2, Btbd6, Snx7, Atosa, Cdc7,
Rrm2, Gpd2, Dcp2, Gm11627, Etfbkmt, Ldha, Tspan13, Polm, Ncln, Rora, Kat6b, Dtd1, Ptgr3, Dcbld2, Clcn6, Krt80, Kansl3, Dppa5a, Sphk2, Lfng, Rpa3, Dhrs9, Prkg1, Adipor2, Ube2e1,
Diaph3, Mims2, Lrrc2, Gas2l3, Thbs2, Dhx30, Tsr1, Ext1, Adora1, Clock, Gm42791, Hoxb7, Eea1, Tspoap1, Alkbh1, Etnk2, 1700010I14Rik, Hspa9, Lrp6, Elmo2, Ogt, Adss2, Stard3, Hnrnpa2b1, Immp2l,
Osgep, Polr2g, Edar, Ppp6r1, Gpatch3, Mak16, Lrrc49, Creb3, Rpl13a, Fubp1, Chmp1a, Knl1, Tbl2, Larp4b, Cspg4b, Wdr43, Abhd6, Pask, Pcdh18, Strada, Cln6, Eif5a, Itpr1, Sptssa, Iars1,
Igfbp4, Lhx2, Hmgxb4, Snu13, Sox7, Ncoa4, Dmac2, Itpk1, Osbpl8, Mrpl36, Nudcd1, Zfp24, Oser1, Sfxn2, Ppm1h, Scaf1, Mesd, Ube2a, Ctns, Cmtm5, Pik3r4, Ppp2r5e, Zswim7, Megf11, Adprm,
Otud7b, Cldn3, Nubp1, Proser2, Tomm40, Nploc4, Cdk2ap1, Ebf4, Dna2, Uqcrb, Hs3st5, H2bc18, Rnft2, Sdhc, Msln, Gne, Anks3, Smarcd3, Arhgap21, Rbm19, Ss18l2, Tmem63b, Bhlhe41, Micu1, Prkd2,
Dennd11, Fchsd2, Ncstn, Arhgef17, Csnk2a1, Plekhb2, Sart3, Rundc1, Pramel13, Nectin3, Rasd1, Atraid, Tmem230, Armc2, Itgbl1, Ccpg1, Bccip, Crabp2, Rab4a, Tmem14c, Pinlyp, Ttc6, Junb, Nolc1, Pik3c2a,
H3c1, Sgms2, Plcxd1, Scn1b, Serinc1, Txndc9, Hap1, Cds1, Mkks, Esco1, Prcc, Mrpl58, Tob1, Gm9903, Unc5a, Bap1, Mtnd5, Cacybp, Zmiz2, Cxxc5, Nxf1, Manbal, Igf2bp2, Lmbr1, Polr1a,
Slc25a25, Tbl1x, Zfp444, Crebzf, Col8a1, Hoxa7, Ddost, Vwa5a, Pip5k1a, Lrfn2, Rxrg, A930004D18Rik, Ppp1r2, Prmt3, Ldb2, Mllt1, Scaf4, Nipa2, Kcnn2, Pomk, Tmem198b, Bmyc, Gphr, Vwa3a, Slc5a5,
Kctd13, St8sia4, Vwa8, Cox16, Tgfb3, Ufsp2, Rgs4, Ppp3cc, Ldoc1, Slf1, Gng2, Ppat, Thsd1, Rps9, Tet2, Daglb, Bcdin3d, Plcl1, Sfrp4, Srgap1, Gng3, Jam3, Slc30a2, Anapc13, Ndst2,
Ccdc191, Lars2, Ube2o, Gbp4, Tulp4, Fyn, Aar2, Cenpl, Cgn, Rack1, Zmynd11, Cul7, Phlda1, Mrpl49, Ifnar2, Abcd2, B3gnt5, Pelo, Sod2, Cactin, Psmd5, Coa7, Sack1f, Setmar, Rbm41,
Cul9, Tor1b, Slc66a3, Tex261, A730061H03Rik, Bche, Cars2, Mtx2, Cdc37l1, Prss42, Gm5475, Amz2, Dhrs1, Cdkn2aip, Phf12, Med12l, Cplane1, Shbg, Snx8, Tnk1, Rgp1, Rps23, BB014433, Plekho1, Unc93b1,
Ubr2, Ptpn6, Ano10, Zfp414, Selenoh, Ipo7, Snrpf, Cand1, Ctxn1, Zzef1, Lyst, Nt5c3b, Mrpl39, Tfcp2l1, Cwc25, Ampd1, Farp2, Cyth3, Isg20, Lhpp, Tamm41, F10, Atp5pd, Secisbp2, Mrpl1,
Wdr44, Faap100, Kiss1r, Spata6, Sfrp1, Mtmr7, Trim41, Stk40, Fxr1, Slc8a2, Mcm3, Armc3, Flvcr2, Aqp3, Tmem106a, G6pdx, Dynlrb1, Six5, M1ap, Grpel2, Pan3, Zfp974, Zfp296, Oxct1, Pold3,
Pik3c3, Lancl2, Impact, Scyl3, Abcf2, Defb46, Grem2, Mtf2, Gins1, Mtif3, Has2, Slc1a2, Afap1, Rasgrp3, Necab2, Mef2c, Rbfa, Cnot6, Prim1, Limch1, Tmem14a, Cimip2c, Or10j27, Cdk12, Mbd6,
Ccl2, P3h1, Dgkg, Smug1, Ddx55, Hexim1, Zfp786, Gm11437, Cep76, Dmtf1, Gstcd, Tmem121b, Eif3j1, Gabpb1, 4930524J08Rik, Tbc1d15, Ssb, Hdhd3, Rab22a, Hnrnpdl, Ctsa, Tspan6, Ccdc83, Cfap45, Accs,
Polr3g, Shmt1, Nbdy, Sat1, Aftph, Pbx3, Naa25, Inhbc, Sf3b3, Zfp180, Shisal2b, Hoxb2, Inka1, Fndc1, Ifitm3, Oxld1, Amacr, Tas1r1, Rab40c, Skida1, Cdca7l, Cd2bp2, Ndrg3, Tns3, Cntfr,
Fbxo27, Peli2, Dolk, Safb, Tnfsf12, Carinh, Rflnb, Lactb2, Eid2, Atp13a4, Fbxl6, Kcnj15, Ier3, Gm20695, Bag6, Kras, Gm3468, Mtnd4, Cog8, Slc43a2, Rnf157, Ccdc141, Fbln7, Fan1, Ube2t,
Trim37, Vps25, Hint1, Emc1, Lrrc61, Tnfrsf23, Syt4, Tdrd12, Fbxo47, Cep89, Cldn1, Mxd3, Zc3hav1l, Ppp4r3c2, Ccdc97, Smurf2, Pdk1, Psmb9, Sipa1l3, Surf2, Asb15, Slc15a2, Serf1, Mad2l1, Wdr5b,
Nradd, Tfip11, Usp21, Aup1, Rxra, Sptlc2, Cpeb3, Senp8, F8, Atp8b1, Gtf2h4, Zfp11, Ark2c, Ndfip1, Fgfbp3, Klf4, Txn2, Nbn, Retreg1, Snai2, Uchl5, Asxl2, Fh1, Adam33, Hnrnpk,
Cyp2j6, Sh3gl1, Vsig10, Ints6, Tsc22d4, Atxn1l, Zmat5, Hopx, Sesn2, Rprd1b, N4bp1, Zc3h4, Kcns2, Fosl2, Zc3h12a, Vrtn, Cars1, Lsm4, Btn2a2, Gmds, Gchfr, Cystm1, Scamp2, Scrn3, Gpr68,
Zfp459, Ctnnd1, Rogdi, Vegfc, Fkbp14, Bnip1, Atp4a, Col4a1, Zhx1, Tpmt, Fam221a, Pitpnm2, Adck5, Ska3, Brwd1, Eno2, Gtf2f2, Apod, Tmem126b, Clptm1l, Zfp51, Rab11fip5, Cenpk, Adh4, Irak2,
Tbc1d10a, Oas1g, Trp53rka, Plag1, Ralgapa1, Ptges2, Slc9a5, Gtf3c4, Arcn1, Midn, Pdgfa, Pde8b, Cstf1, Cacna2d2, Zscan2, Ip6k2, Endov, Cotl1, Rbm42, Shld2, Grhpr, Phox2a, Hps5, Ube2i, Baiap2,
Zscan20, Gnmt, Iqck, Dclre1b, Tmem163, Rap1gap, Cntrob, Spns2, Foxn2, Elp4, Abhd16a, Tfr2, Polr3h, Cntnap1, Ddx31, Cracr2b, Akain1, Schip1, Gm10277, Zfp277, Man1c1, Traf1, Wdr77, Dennd4a, S100a4,
Srfbp1, Pign, Hemk2, Mapk8, Insr, Bmp8a, Zbtb8os, Ankrd13a, Dicer1, Nsmce1, Klf10, Cish, Eci2, Rab3gap2, Metrnl, Flacc1, Rbak, Eny2, Vwf, Echs1, Rnf217, Pmaip1, Catsperh, Rsph3b, Prkar1b,
Rpp25l, Elobl, Erp44, Dhdh, Ulk2, Pik3ip1, Pes1, C1ql4, Flnb, Drap1, Hoxd8, Ikbip, Stk10, Ythdf2, Aco2, Polr3gl, Ppp4r3b, Or8g20, Pus7, Anxa6, L3hypdh, Mrpl24, Zfp507, Pfkfb3, Hgf,
Lsg1, Ran, Stx17, Synrg, Tnfsf13, Syne2, Ccno, Hddc3, Mrps17, Znhit3, Brix1, Pycr1, Raph1, Kyat1, Ints14, Ccdc186, Actn4, Cpox, Ddx25, Ehd1, Pex11g, Cks1b, Wdr41, Cdc20, Sox15,
Lrrc57, Ggta1, Tpt1, Capn11, Acap2, 9130230L23Rik, Tfg, Socs1, Gins4, Fbxo46, Trip4, Zfp35, Ptgis, Gsap, Ggnbp1, Bbx, Derl2, Phf10, Nsun7, B3gnt9, Slc68a2, Brd4, Aldh6a1, Zfp457, Zfp202,
Cox7a1, Zfp251, Rab2a, Herc4, Cdnf, Ropn1l, Chodl, Rsrc2, Isca1, Chaf1a, P3h4, Usp9x, Acer3, Rbx1, Timm21, Rmi2, Pfn4, Gart, Prim2, Tpd52l2, Coa4, Harbi1, Lss, Ank2, Angpt2,
Ptma, Rapgef6, Cmtm6, Riox1, Ccnl2, Snx24, Hspa1l, Tph2, Tspan4, Dync2li1, Cryzl2, Nhlrc3, Supt7l, Zfp91, Nkapl, Rmc1, Sfrp2, Dnal4, Tamalin, Use1, Rprd2, Gpr4, Cys1, Pik3r3, Aspn,
Usp42, Dact3, Rph3a, Smdt1, Eps8, Mrps34, Rhbdd2, Ubiad1, Herc6, Ylpm1, Agap2, Alad, Prl4a1, Slc35a4, Cep72, Gdf9, Ahdc1, Lrp11, Skap2, Creld1, Sox4, Med14, Isca2, Slc30a1, Memo1,
Rab11fip2, Eif4ebp1, Eif4a1, Mbd4, Cybc1, Gtpbp6, Edc3, Tnni2, Nubpl, Zfp248, Morf4l1, Ippk, Orc3, Or52n20, Ralbp1, Nup54, Coq8b, Dcun1d3, Il17rd, Dpysl4, Mknk1, Csnk1g1, Tspan3, Ehhadh, Cnbp,
Tirap, Sri, Sp140l2, Gipc1, Adgrl4, Cfap206, Rhog, Mmp12, Ppm1m, Ythdf3, Pphln1, Alg8, Lamtor3, Copa, Banf1, Bcl2l14, Net1, Plac1, Akr1c19, Cnpy2, Peg10, Rnaseh1, Sec24d, S100b, Dhx34,
Flvcr1, Rfx1, Cela1, Cfap44, Bltp1, Clpx, Cic, Btrc, Pcdhgc3, Lrfn3, Spryd3, Lrrc71, Sncb, Zfp810, Palld, Duxf3, Pnpla1, Pank3, Pbk, Zap70, Ehmt2, Ccdc77, Rnf213, Pjvk, Ppp1r9a,
Acadm, Tcf19, Rbm4, Map1a, Abhd4, Serbp1, Twf2, Xpo6, Emp3, Tns1, Pi4ka, Tspyl2, Mst1r, Stx6, Borcs7, Itpka, Ercc6, Osbpl3, Brca1, Yaf2, Pex14, Plcb1, Ccdc134, Dpp8, Ppp1r12b,
Dmc1, Rab5a, Esrp2, Gpr176, Mpi, Itgb6, Exosc9, Def6, Ap4e1, Mlh1, Ube2e2, Mis12, Napsa, Mtfmt, A2m, Psmb4, Tent5b, Kcnb1, Srd5a1, Ppm1d, Rhbdf2, Proca1, Cep131, Fahd2a, Epcam,
Nudt14, Otud4, Glis3, Tfap2b, Slc1a3, Gk5, Sfi1, Adgrv1, Six1, Eif5b, Crtap, Pheta1, Gata3un, Zfp451, Rpl5, D16Ertd472e, Cert1, Cct8l1, Mapre2, Pias4, Smyd5, Hspa1a, Shroom1, Pdia5, Zfp568,
6820408C15Rik, Dctn4, Yars1, Vash1, Vps11, Rnf10, Rcan2, Sptan1, Secisbp2l, Clcn7, Smad1, Pax5, Cxcl14, Katnb1, Kpna4, Med4, Ppp1r35, Pigb, Gm10722, Septin3, Csgalnact2, Trappc9, Pja1, Irf9, Mtrex,
Ccdc40, Cbr4, Cd82, Cerkl, Drc11, Bloc1s5, Nckap1, Camsap2, Taok2, Camta1, Slc1a4, Drosha, Pex13, Uxt, Mcph1, Ddo, Tasor, Id3, Cd86, Dld, Zfp473, Timp2, Mcl1, Pigo, C1qbp,
Msh2, Akip1, Dis3l2, Smarcc1, Brd9, Atp8b3, Tmem270, Rab38, Yy1, Ddx23, Bcl9, Nucleolin, Sema5b, Eme1, Farp1, Man2b1, Pepf, Dlg5, Ldlrad3, Slc26a6, Nherf2, Efs, Siah1a, Smco3, Rpap3,
Ankra2, Tmem86a, Dph6, Ipo9, Zfp629, Galnt17, Vps51, Leprot, Dip2a, Mcm10, Sh3pxd2a, Tshz1, Rgma, Mettl18, Ndufb4, Zfp784, Btbd19, Mcee, Nphs1, Kcnq3, Pcdhb5, Mtnd4l, Tnip2, Neurl4, Cfap100,
Mpg, Slc39a10, Sptbn1, Icam4, Fxyd5, Cyth2, Pacsin2, Etv2, Ndufs7, Map2k2, Slc16a4, G2e3, Uqcr11, Metap1, Arhgap33, Slc7a7, Fam20b, Jade1, Kctd12, Klhl42, Khsrp, Ca11, Ackr3, Mta3, Ttc19,
Pcgf1, Mob4, Arfip2, Pdcd6ip, Aldh1l2, Cyb5rl, Pnrc1, Hist1h2ap, Itsn2, Fancf, Cpped1, Peds1, Pakap, Gli2, Rsbn1, Rgs12, Pcmtd1, Pgghg, Kctd21, Zfp236, Gtpbp3, Ube2r2, Psmd6, Tex10, Slc25a5,
Cldn12, Yipf6, Slc6a16, Ttc39a, Ak1, Fastkd5, Agtr1a, Srek1ip1, Tgif1, Mettl28, Donson, Polr2a, Nmbr, Slc37a2, Iqgap1, Smc4, Poln, Cysrt1, Vps26c, Cct2, Ugt1a6a, Ccdc126, Crocc, Cebpd, 9430015G10Rik,
Ttc34, Chka, Adm2, Drg1, Wdr74, Tcerg1l, Tead3, Gm7008, Taok3, Nme5, Gm3248, Col1a1, Cbx2, Fabp7, B930094E09Rik, Grb7, Ppip5k2, Gm20715, Gm9958, Atp10d, Primpol, Uqcrfs1, 4833439L19Rik, Steap3, Bbs10,
Msx1, Myorg, Mb21d2, Tnfsf9, Nanog, Cux1, Abat, Hyal3, Sf3b2, Ltbp4, Ap5s1, Kiaa0100, Dhrs7, Acot7, Nsl1, Msh6, Vamp1, Stimate, Ppp5c, Fam222a, Cdk5rap1, Mindy1, Arpc2, Pgap6, Rnf7l,
Hdgf, Tmem102, Spaca3, C1qtnf5, Cnot7, Anp32a, Fsd1, Sumf2, Rgs9bp, Itpkc, Vmac, Ctnna1, Qtman, Adh7, Fgf22, Med13l, Tex26, Eva1c, Aurka, Vpreb1a, Sdcbp, Mylk3, Dok2, Fip1l1, Snapc1,
Fbxo6, Acadsb, Sppl2a, Eid1, Psmc6, Il6st, Ndufa1, Elovl5, Fndc10, Rassf7, Zfp39, Ccdc116, Smcr8, Imp4, Tcam1, Tia1, Fam107b, Actb, Prmt8, Maml3, Myoz3, Kbtbd7, Evc, Cdhr3, Ncoa5,
Afap1l1, Pink1, Gatad2b, Zfp493, Rnf103, Xpot, Mical1, Poc5, Il4ra, Ccnb2, Fhad1, Spsb1, Get1, Ciao3, Sfr1, Sack1a, Stx5a, Slc9a8, Npdc1, Csnk2b, Ddx59, Tsn, Cblb, Wfdc2, Fbxl19,
Tbrg4, Bpgm, Ngrn, Dgcr2, Ptpn21, Nedd1, Col18a1, Sync, Gm11149, Ccdc180, Zbtb1, Tstd2, Rdh5, Guf1, Bag3, Pdcd5, Arfgap3, Bsdc1, Gm10644, Bbc3, Tnni3k, Slc12a7, Mindy3, Socs3, Itgb3bp,
Asic3, Cep170, Fnip2, Cfap57, Adam17, Zw10, Nkap, Me3, Rnf227, Tmem101, Fgfr3, Lrba, Cnpy3, Tmem98, Pet100, Gata3, Cops4, Rpl21, Fkbp3, Fam222b, Usp13, Noc2l, Erh, Arl14ep, Ing2,
Lnx1, Zfp114, Ppp2r3c, Rhoj, Clec16a, Apold1, Slc20a1, Hnf1b, Flrt3, Coprs, Tbck, Efna4, Tcp11l2, Alkbh3, Pbx1, Rab35, Aldh3a2, Mettl9, Ecd, Rbms3, Zfp40, Nt5dc1, Nova2, Engase, Lamtor1,
Mt-Cyb, Saraf, Psmb7, Naprt, Amn1, Vegfd, Zfp729a, Napepld, Tuba1a, Inpp5e, Gna11, Aars2, Yipf1, Polr2m, Maskbp3, Ptms, Kpna1, Atp23, Smim17, Vamp4, Ormdl2, Ssc4d, Myadm, Tnfrsf21, Tasp1,
Gm20521, Zfand2b, Ttc1, Mapkapk3, H2az2, Dzip3, Ube2q1, C8g, Josd1, Polr3k, Glis2, Cd164, Denr, Clba1, Bcam, Fam167b, Map3k5, Gen1, Pole2, Gnptab, Carhsp1, Fn1, Il7, Nup93, Syt2,
Alpk3, Cipc, Lamb2, Lpo, Dhodh, Fam20c, Dppa3, Pld2, Mcoln1, Ppfia4, Luc7l3, Ost4, Pax1, Klhl29, Kat7, Nfkb2, Egln1, Vcpip1, Papss1, Rin2, Ube2l3, Foxn3, Mfsd2a, Haghl, Srsf3,
Impa2, Zfp418, Ugt1a6b, Wdr90, Rhpn1, Ppia, Zcrb1, Hmox2, Ciao1, Rpap1, Zfas1, Tars1, Oplah, 2410002F23Rik, Metap2, Aox1, Clip4, Phactr3, Frmpd1, Lin7c, Eri2, Irx6, Uty, Zfp521, Cacnb1,
Rmp64, Tmem268, Lmbrd2, Slc51a, Tbk1, Dlg1, Prpf19, Mipep, Krt16, Map2k6, Gtf3c6, Smarcb1, Pfkfb1, Synpo, Hdac11, Arf6, Ggt7, Ehd4, Slc4a8, Exoc4, Apol9a, Gm128, Zc3h12c, Scn8a, Amdhd1,
Trpc4ap, Trim34a, Nr2c2, Deptor, Disp3, Cyp2u1, Fuca1, Tex101, Aida, Haus2, Abca8b, Sar1b, Kif15, Mettl26, Cstf2, Cit, Camk1g, Ube2h, Ankef1, Bltp3b, Mia, Plekhg1, Hmgb2, Gpat3, Slc71a2,
Ttc3, Coil, Gpbp1, Lca5l, Azi2, Gpr20, Kcnn1, Zdhhc23, Cers2, Rab40b, Samd5, Ninj1, Washc4, Lmo7, Htr2b, BC025920, Zfp809, Erc1, Sh2d6, Kcnj4, Oxr1, Plekha6, Gm8206, Ndst3, Erg,
Srf, Med20, Lrrc47, Mbd5, Mybbp1a, Nebl, Elovl1, Zdhhc7, Nop9, Lrrc56, Alpk1, Tsga10, Atad2b, Ccnc, 4933406P04Rik, Uqcrq, Mrm2, Rfwd3, Glod4, Gpcpd1, Ripply2, Stox1, Polq, Racgap1, Dcaf11,
Slx4ip, Gpr137, Hnrnph1, Tomm22, Xntrpc, Zwint, Gsto2, Fbn1, Bphl, Ackr4, Iqsec3, Tex22, Spc25, Gja1, Fam76a, 4930522L14Rik, Rusc1, Nicn1, Eps8l1, Tmem151a, Ufsp1, Nfkbib, Acaa1a, 4921508M14Rik, Fbxl7,
Nup153, Fxn, Efcab7, Tcf12, Rnaseh2b, B230307C23Rik, Clcn5, Bacc1, Klf11, Kctd5, Tcaim, Rad51, Relch, Rab11b, Slc25a30, Prss36, Rhbdd3, Ddr2, Elmo3, Rabgap1, Pnkd, Snx27, Mecom, Trappc2, Gmpr2,
Ovca2, Ccna2, Kif16b, Slx1b, Vmn1r87, Kcnip2, Zmpste24, Ldb1, Mtarc2, Ttc32, Ttc29, Sh2b2, Rhd, Clec3a, Nr4a1, Gpbp1l1, Acta2, Met, Fam98b, Sgpp2, Tmem170, Rpl24, Ypel4, Cenpc1, Snx2,
Ido2, Cyp2j5, Rae1, Zbtb38, Set, Zfp365, Nol4, Usp20, Sumf1, Large1, Samtor, Tmem64, Pgam5, Lurap1, Cd37, Mpc1, Tprkb, Slc25a17, Trappc10, Acot4, Lrif1, Gm10720, Inafm2, Antxr2, Alg10,
Rab4b, Mogs, Fkbpl, Prkab1, Tank, Mbip, Dcn, Ier3ip1, Dis3, Kif5b, Det1, As3mt, Cplx3, Mtfr2, Trmu, Utp18, Gpx3, Psph, Map2k1, Nrp2, Gm27029, Prkacb, Zfyve21, Marchf3, Ppm1g,
Adam22, Tmbim4, Cdpf1, Snrpb, Tnpo1, Nsf, Agfg1, Zdhhc16, Cpsf4, Dalrd3, Rwdd3, Zbtb18, Strn3, Cdsn, Apol6, Casc3, Ifi205, Slc2a4, Cxadr, Gm9936, Zfp36l1, Derl3, Arhgef2, Dennd4b, Mief2,
Cdkl1, Acy1, Spice1, Utp25, Irf1, Adra2b, Gpr146, Acvr2b, Dnajc30, Nub1, Shtn1, Mtnap1, Hoxa4, Capn8, Cacna1c, Gfm2, Enox1, Elf1, Arfip1, Zc3h6, Usp53, Mllt10, Ppme1, Rabggta, Id1,
Colgalt1, Ankrd40, Tsen54, Cdc16, Rbm6, Mettl1, Igsf5, Usp47, Xxylt1, Pcbd2, Gabpa, Mea1, 4930558K02Rik, Exosc1, Nav1, Txnl1, Cmc1, Pfdn2, Lrrc59, Esf1, Rpl18, Shprh, Parp11, Crem, Tbc1d13,
Sf3b6, Pccb, Prdx3, Tmf1, Polr2e, Diras2, Pzp2, Mapre3, Commd5, Kank4, Igfbp2, Abcf1, Atxn3, Unc13d, Rpl4, Ssna1, Wtap, Dctn2, Ppara, Lsm10, Rex1bd, Atxn2, Eya1, Phf19, Sgsm2,
Anxa2r2, Gsn, Hnrnph3, B3gnt3, Casp12, Dnajb6, Zfp385a, Ccdc122, 2010315B03Rik, Jmjd4, Cpt1c, Garin1a, Atg7, Lgals2, Irf2, Elp6, Nfyb, Aatf, Klf7, Dtx4, Ppp1r14a, Fosb, Tacc2, Frmd6, Atf7,
Map1s, Syngap1, Purb, Rnf13, Grm4, Hip1r, Arrb2, Clcnkb, Tada1, Nap1l1, Gpat4, Dgcr6, Tgm3, Zfp871, Colec10, Cdiptos, Gm5113, Usp4, Pabpc1, Slc35g1, Pmp22, Fbp1, Cirbp, Tbc1d22b, Atic,
Zfp954, Uevld, Ndufv2, Rbmx2, Arl5b, Mtmr1, Limd2, Kcnk2, Ifi44l, Actr2, Stk3, Slc25a1, Trim2, Ddx46, Csnk2a2, Cxcl5, Usf1, Entpd6, Ptpre, Gpatch2l, Tmem62, Igf2r, Nme7, Psen1, Mettl16,
Gbp2, Lsm14a, Ccar1, Bltp3a, Odf2l, Ablim1, Fhl3, Pdia6, Trim13, 2310022A10Rik, Kctd17, Fndc3a, Pkhd1, Usp18, Polk, Cog6, Fam174c, Taok1, Pkp4, Arl3, Srpk1, Iqce, Zfp575, Vopp1, Appl1,
Izumo2, Adprh, Lrrc58, Jmy, Krt222, Ccl7, Efr3b, Mgmt, Pus7l, Rab8b, Gm20517, Ndrg1, Ppp1r3d, Lyar, Qars1, Gm3411, Zfp606, Fiz1, Ccdc91, Zfp976, Fam193a, Coq6, Slc16a6, Slc25a46, Swap70,
Pold4, Xpc, Dnajb2, Cfap263, Tpm2, A930033H14Rik, Lyplal1, Brpf1, Zdhhc6, Maip1, Asxl1, Ugdh, Ap4s1, Sp7, Dbp, Sqle, Ppm1b, Ero1a, Zscan25, Lrrc73, Pbld2, Prep, Cnn1, Cpd, Morn2,
Tnrc6c, Phf14, Scmh1, Sucla2, Sap30, Ppp1cc, Mcm6, Nav2, Lims1, Arhgef1, Klhdc4, Faf2, Psma3, Ankrd42, Wdr46, Plgrkt, Mgst3, Mast4, Atp9a, Dync1i2, Dnajc14, Mdga2, H2-T10, Mllt11, Rnf207,
Epb41l5, Crtc2, Kif3b, Fbll1, Wdr5, Clstn3, Ccne1, Ccdc88a, Cmtr1, Flot1, Psmc3ip, Rpap2, Tlnrd1, Sorbs2, Trappc6a, Timm17b, Chmp7, Hars1, Nol8, Mrpl21, Hrct1, Stxbp5, Coq5, Osbpl1a, Aamp,
Bloc1s4, Enah, Cd7, Etf1, Scube3, Phf21b, Ankrd55, Matcap1, Inppl1, Abcb7, Pank1, Tmem115, Rgs22, Trir, Tha1, Hoxb5, Vezf1, Kcnt2, Sfxn5, Dnaja1, Serpinf1, Zbtb25, Pqbp1, Glyat, Rnf41,
Pdcd10, Echdc1, Col26a1, Dennd4c, Fmnl1, Prcp, Chtop, Cyb561, Zfp235, Zfp708, Rnf26, Mtpap, Snupn, Snx32, Hspg2, Ctps2, Fbxo4, Gm10800, Foxp3, Foxa3, Nags, Atmin, Txndc5, Tbx4, Wdr47,
Dnajc19, Spaca6, Supt3, Cryba2, Abcg4, Glo1, Zfp628, Tnfrsf1a, Armc5, Mcrip2, Stk4, Pon3, Akirin1, Rps6ka5, Ccdc138, Smo, Nudt21, Dctn3, Mef2a, Prrc2c, Ccz1, Eral1, Ankk1, Prdm15, Clcn3,
Mterf4, Zfp141, B3glct, Mael, Prorsd1, Zfp41, Wdr33, Cuedc1, Ube2v1, Rrm2b, 1700102P08Rik, Tbl3, Cetn4, Ptpn14, Dyrk2, Cwf19l2, Clec2h, Slc6a19, Srcap, Sall2, Rpl7, Nim1k, Eln, Tmem138, Mroh8,
Rpl23, H2-T24, Vti1a, Pdk2, Zfand4, Zc3h7a, Clip3, Adnp2, Ifih1, Mgrn1, Dedd2, Tor2a, Twf1, Sapcd1, Lrwd1, Lama1, Rep15, Ndufs2, Mapk4, Dzip1l, Akr1b1, Prdm11, Slc5a6, Bcl2l2, Pigg,
Tmem198, Nelfcd, Rbfox2, Trit1, Bsg, Trim45, Sik2, Lrch4, Zfp354c, Gcsh, Zfp354a, Fbxw7, Tmem245, Exoc2, Tom1l2, Yae1d1, Kif13a, Cep350, Gbp9, Alg3, Adamtsl5, Rbm26, Cdc14a, Rab13, St7l,
Abhd17b, Ifrd2, Pla2g4f, Rbm22, Dmp1, Ncdn, Gja5, Sbf2, Prr13, Abcb8, Tmem271rt, Ahcyl1, Ndufaf4, Mtnd2, Tmem60, Ttc9c, Glyr1, Nynrin, Disp2, Tent5c, Atp2a2, Dcaf10, Rusc2, Obsl1, Osgin2,
Pabpc4, Hilpda, Tle3, Lurap1l, Espn, Pop4, Gpc1, Jdp2, Cat, Psmd2, Adam11, Syt3, Ddhd2, Chid1, Ndrg4, Usp40, Mdh1b, Zfp324, Nup88, Mtmr11, Gstm5, Gm10699, Srebf2, Il31, Kcnmb2,
Sigmar1, Pex26, Shox2, Lhfpl7, Dusp16, Nthl1, Astn2, Ptk7, Matr3, Eloa, Gm2237, Ccdc117, Tmem59, Fam72a, Mall, Dyrk1b, S100a3, Nipsnap3b, Bzw1, Nfe2l1, Nr2f6, Rnf123, H2ac21, Man1a, Eif2b1,
Suox, Mrps18c, Mier1, Gpr19, Nip7, Eif2b2, Mrpl45, Ssr2, Yme1l1, Ubac1, Slc30a6, Nprl3, Fam117b, Cnot2, Sacs, Blm, Mospd3, Pomt2, Trim34b, Dlst, Smc6, Ephb2, Polr2k, Rpl32, Ddx3y,
Ccn3, Fdxr, Isyna1, Ift56, L1td1, Spg7, Man1b1, Ppp1r13l, Mtnd1, Eapp, Minar1, Sec22b, Ubr7, Gli3, AA986860, Qpctl, Sh3d19, Lix1l, Slit2, Nol6, AW146154, Scnm1, Sir2l1, Mettl22, Safb2,
Rps5, Pagr1b, Ddx50, Kxd1, Zfp664, Bysl, Cpne5, Cspg4, Pdxk, Zfp750, Diaph1, Col5a1, Cabin1, Psmb2, Axl, Fam161b, Ripk2, Rpl36a, C2cd5, Eaf2, Usb1, Rpl3, Pdgfra, Bdnf, Abca2,
Ift52, Cdk4, Polr3a, Pa2g4, Ube2s, Ap2m1, Mpdu1, Vma21, Apobec1, Slc38a4, Dnhd1, Cebpzos, Gapdh, Igf2bp3, Acvr1c, Tapt1, Tm7sf3, Rigi, Brd7, Epha3, Ncapd2, Irak4, Spdl1, Hpca, Fam167a,
Zfp106, Atp6v1h, Mms22l, Emc10, Vps35l, Cad, Orc1, Usp29, Mkrn2, Clta, Rtl8b, Svbp, Mfap3l, Prrt2, Elac2, Mark1, Letmd1, Ntaq1, Sh3yl1, Gdf15, Naga, Slc25a19, Fubp3, Zswim3, Snapc3,
Grk6, Dnajb12, Rgs3, Polr2b, Dele1, Chd3, Efcab11, Slc30a5, Slc6a12, Atp11a, Fth1, Ston1, Gtf3a, C1s1, Fabp3, Rsad1, Gtsf1, Gtpbp4, Rasa1, Gpx1, Hbp1, Atg3, Stox2, Prkci, Pcdhga9,
Zrsr2-ps1, Vac14, Cbarp, Cdk13, Pgls, Brms1, Ccdc192, C1qtnf12, Aph1b, Mdga1, Tex15, Mrps2, Adam23, Wdr45, Hyi, Chek2, Ptpra, Ncf2, Tyw2, Spata1, Ticam2, Gm20661, Gemin5, Clpb, Tcta,
Gm44503, Ankrd23, Rab39a, Nrbp2, Nxn, Cltb, Asb3, Ppp1r12c, Tmco1, Ppil1, St13, Cyp4f39, Yif1b, Ptp4a3, Fam161a, Ccng2, Usp34, Fbxo33, Arb2a, Cc2d1b, Mrps28, Ebi3, Atg101, Kntc1, Scyl1,
Arf3, Enkur, Uhrf1, Tmem220, Pik3ca, Pom121l2, Smox, Fos, Golph3l, Uox, Kdm7a, Coro2a, Dnajb13, Fam229b, Fibp, Fastkd1, Acox2, Ldah, Rxrb, Znfx1, Csnk1e, Arhgef37, Ankmy2, Dapk2, Vars1,
Fbxo11, Nsun4, Agps, Proser3, Etaa1, Urm1, Evc2, Nsfl1c, Hmgn2, Pcbp1, U2af1, Tns4, Gusb, Zeb1, Xndc1, Macrod2, Atp5pf, Otx1, Nme6, Tnfaip8l2, Taf1d, Nrxn3, Rnf141, D5Ertd579e, Ttc41,
Tppp, Mrps22, Tcp11l1, Zfp367, Noct, Actr5, Frmd4a, Trip11, Wdr83, Aifm1, Tigd5, Mitf, Phf11, Fzd8, Strip2, Tax1bp1, Wdr31, Ly6a, Stxbp3, Sh3tc1, Ralgapa2, Cnnm2, Nsun3, Tceal9, Abca5,
Nop2, Ntn3, Sprn, Dnajc8, Nrep, Gm266, Atxn10, Mrpl10, Akt1s1, Ubtd2, Il31ra, Dnajc28, Fam114a2, Mad1l1, Dhx32, Bcl11b, Hmgcl, Mex3a, Gm11146, Cyhr1, Nudt5, Taf1, Dlx3, Adgrg1, Irf2bp1,
Mdfic, Derpc, Fam217b, Arc, Kctd2, Ppan, Trp53i11, Sac3d1, Cip2a, Tmem41b, Tmed5, Morn1, Map2, Inpp5b, Tinagl1, Hsph1, Rubcn, Herc2, Utp15, Sgo2, Glmp, Txndc16, Haus3, Mars1, Dennd6b,
Dgcr8, Atp12a, Dner, Clk2, Lect2, Mtmr9, Slc25a11, Eif4e3, Pcbp4, Sugp2, Ggps1, Jpt1, Amigo3, Spg21, B9d2, Aspscr1, Tradd, Pank2, Glul, Ets2, Ifi35, H2-M3, Oxnad1, Lepr, Senp1,
Gdpd1, Mmgt2, Cldn7, Wdr13, Cpne1, Cobll1, Chac2, Rbm48, Arsg, Tfdp2, Rasl12, Arid4a, Dlgap2, Acat2, Aqp11, Top6bl, Gpr3, 9530068E07Rik, Med29, Sycp2l, Lmf2, Def8, Gabarapl1, Msh3, Exosc3,
Timm10b, Map4, Klhdc2, Hint3, Edil3, Kdm2b, Ankle1, Szrd1, Apom, Lysmd4, Ctcf, Eml6, Cops7a, Spg11, Mrps24, Fus, Fndc9, Pip4p2, Kcp, Nup58, Ms4a5, Unk, Dph3, Prcd, Lratd2,
Lefty1, Tmub2, Pcdh7, Toe1, Lvrn, Clhc1, Naaa, Ramacl, Pms1, Timm9, Hcfc1r1, Cdr2l, Mcm2, Amdhd2, Il20ra, Cdr2, Slc35f5, Gcfc2, Naa20, Arid5b, Uqcc4, Trmt10c, Scamp3, Clptm1, Bgn,
Plaat3, Evi2b, Nup155, Trav13-2, Rspo2, Gm21738, Ctsl, Cdt1, Isoc2a, Ddx56, Ngly1, Cpe, Gpha2, Tigd2, Hmgxb3, Adgrf4, Wwtr1, Pisd, Ajm1, Bms1, Ldlr, Plpp3, Coch, Ndufa6, Fkbp10
